beta-1,4-mannosylglycolipid beta-1,3-N-acetylglucosaminyltransferase activity
Drosophila melanogaster, Gene Ontology annotations

Catalysis of the transfer of N-acetylglucosamine (GlcNAc) in a beta-1,3 linkage to the mannose(beta-1,4)Glc disaccharide core of glycolipids.

Identifier: GO:0046981
Synonyms: UDP-N-acetylglucosamine:beta-D-mannosyl-glycolipid beta-1,3-N-acetylglucosaminyltransferase activity
Parent terms: is a acetylglucosaminyltransferase activity
Aspect: molecular function
Evidence codes: IDA direct assay

Genes annotated directly (1):
- brn (brainiac): enables, IDA PMID:12130631; IDA PMID:12130651
